Organism: Drosophila melanogaster
Source: Gene Ontology annotations
Aspect: molecular function
Evidence codes: IBA biological aspect of ancestor; IDA direct assay; IEA electronic annotation; IPI physical interaction; ISS sequence or structural similarity

Genes annotated directly (13):
- robl22E (robl22E): enables, ISS; IBA; IEA
- Dlc90F: enables, IPI with sw PMID:17428790; IBA
- CG7276 (uncharacterized protein): enables, ISS; IBA
- robl37BC (robl37BC): enables, ISS; IBA
- Dnaaf5 (Dynein axonemal assembly factor 5): enables, IBA; ISS PMID:25232951
- CG5359 (uncharacterized protein): enables, ISS; IBA
- robl (roadblock): enables, IDA PMID:20472935; IBA; IEA
- CG31275 (uncharacterized protein): enables, IBA; IEA
- CG10834 (uncharacterized protein): enables, IBA; IEA
- ctp (cut up): enables, IPI with sw PMID:17428790; IBA
- Dhc64C: enables, IEA; ISS; IBA
- DCTN1-p150 (Dynactin 1, p150 subunit): enables, IPI with sw PMID:21931160
- robl62A (robl62A): enables, ISS; IBA; IEA

Genes annotated directly: enables, IEA (5):
- CG9068 (uncharacterized protein)
- kl-2 (male fertility factor kl2)
- kl-3 (male fertility factor kl3)
- kl-5 (male fertility factor kl5)
- sac (sterile affecting ciliogenesis)

Genes annotated directly: enables, IEA; IBA (9):
btv, CG3339, Dhc1, Dhc16F, Dhc36C, Dhc62B, Dhc93AB, Dhc98D, Dnah3

Genes annotated directly: enables, IBA (7):
- CG10822 (uncharacterized protein)
- CG14763 (uncharacterized protein)
- CG16837 (uncharacterized protein)
- Cdlc2
- Dnaaf6 (Dynein axonemal assembly factor 6)
- robls54B (roadblock similar 54B)
- CG12836 (uncharacterized protein)

GO term: dynein intermediate chain binding
Binding to an intermediate chain of the dynein complex.
Identifier: GO:0045505
Parent terms: is a protein binding
